# SLC27A4

Organism: Homo sapiens
Source: miEAA, miRTarBase mature

microRNAs (46):
hsa-miR-1-3p, hsa-miR-103a-2-5p, hsa-miR-16-5p, hsa-miR-1827, hsa-miR-1910-3p, hsa-miR-193b-5p, hsa-miR-23a-3p, hsa-miR-2467-3p, hsa-miR-3121-5p, hsa-miR-3170, hsa-miR-3183, hsa-miR-3191-5p, hsa-miR-326, hsa-miR-330-5p, hsa-miR-3612, hsa-miR-3680-5p, hsa-miR-377-5p, hsa-miR-3977, hsa-miR-4252, hsa-miR-4257, hsa-miR-4723-3p, hsa-miR-4731-5p, hsa-miR-4740-3p, hsa-miR-4746-3p, hsa-miR-4798-3p,
hsa-miR-518c-5p, hsa-miR-552-3p, hsa-miR-5694, hsa-miR-650, hsa-miR-6511a-3p, hsa-miR-6511a-5p, hsa-miR-6511b-3p, hsa-miR-6715a-3p, hsa-miR-6715b-3p, hsa-miR-6729-3p, hsa-miR-6764-3p, hsa-miR-6769b-3p, hsa-miR-6807-5p, hsa-miR-6817-3p, hsa-miR-6824-3p, hsa-miR-6855-5p, hsa-miR-6885-3p, hsa-miR-6892-3p, hsa-miR-7151-3p, hsa-miR-7155-5p, hsa-miR-764
